# Memory Disorder, Semantic

Organism: Homo sapiens
Source: DisGeNET, all sources
Class: Mental or Behavioral Dysfunction

Score 0.3 or more (43):
ACHE APP AVP BCL2 CHD1 CHRM1 CHRNA7 COMT DRD2 GABRA5 GRPR HLA-DPB1 HTR1A HTR6 HTR7 IGF2 IL1B INS LNPEP MAPT MDK MIF NQO2 NPY PRKN
PNOC PSEN1 REL SLC6A3 SLC6A4 STAT3 SYP VEGFA KL AKAP5 MAGI2 SIGMAR1 HRH3 GIT1 CALY SPHK2 SLC17A7 SLC17A6

UMLS: C0751293
